Hdac3 (histone deacetylase 3)
Mus musculus, TransmiR v3, ChIP-seq

Level 1: binding at a predicted promoter (238):
mmu-mir-350, mmu-mir-6914, mmu-mir-1199, mmu-mir-141, mmu-mir-27b, mmu-mir-378a, mmu-mir-486a, mmu-mir-721, mmu-mir-466j, mmu-mir-5615-1, mmu-mir-6912, mmu-mir-7687, mmu-mir-7004, mmu-mir-6996, mmu-mir-103-2, mmu-mir-6374, mmu-mir-129b, mmu-mir-7074, mmu-mir-6390, mmu-mir-100, mmu-mir-7015, mmu-mir-24-1, mmu-mir-12197, mmu-mir-5113, mmu-mir-23a,
mmu-mir-8102, mmu-mir-34a, mmu-mir-7086, mmu-mir-8111, mmu-mir-142a, mmu-mir-3088, mmu-mir-1970b, mmu-mir-7678, mmu-mir-484, mmu-mir-1934, mmu-mir-23b, mmu-mir-32, mmu-mir-8113, mmu-mir-695, mmu-mir-3083b, mmu-mir-195a, mmu-mir-151, mmu-mir-5621, mmu-mir-7073, mmu-mir-12196, mmu-mir-7051, mmu-mir-5627, mmu-mir-142b, mmu-mir-7658, mmu-mir-191,
mmu-mir-3074-2, mmu-mir-1945, mmu-mir-7057, mmu-mir-5620, mmu-mir-3086, mmu-mir-185, mmu-mir-12181, mmu-mir-1948, mmu-mir-6927, mmu-mir-3547, mmu-mir-3473d, mmu-mir-129-1, mmu-mir-6236, mmu-mir-6923, mmu-mir-8120, mmu-mir-5617, mmu-mir-139, mmu-mir-6398, mmu-mir-6417, mmu-mir-3103, mmu-mir-1191a, mmu-mir-7087, mmu-mir-3967, mmu-mir-12206, mmu-mir-1927,
mmu-mir-12188, mmu-mir-1936, mmu-mir-6981, mmu-mir-103-1, mmu-mir-338, mmu-mir-12193, mmu-mir-8105, mmu-mir-3065, mmu-mir-12205, mmu-mir-7047, mmu-mir-3968, mmu-mir-497b, mmu-mir-698, mmu-mir-9b-2, mmu-mir-29c, mmu-mir-3089, mmu-mir-8100, mmu-mir-1970c, mmu-mir-365-2, mmu-mir-7084, mmu-mir-802, mmu-mir-702, mmu-mir-2861, mmu-mir-6924, mmu-mir-125b-1,
mmu-mir-7119, mmu-mir-7227, mmu-mir-3109, mmu-mir-7038, mmu-mir-1963, mmu-mir-6367, mmu-mir-101c, mmu-mir-21c, mmu-mir-5129, mmu-mir-6974, mmu-mir-708, mmu-mir-499, mmu-mir-8096, mmu-mir-7653, mmu-mir-718, mmu-mir-12186, mmu-mir-7677, mmu-mir-7210, mmu-mir-6361, mmu-mir-3075, mmu-mir-1946b, mmu-mir-29b-2, mmu-mir-7001, mmu-mir-706, mmu-mir-12192,
mmu-mir-3100, mmu-mir-6953, mmu-mir-27a, mmu-mir-124-2, mmu-mir-6957, mmu-mir-6412, mmu-mir-12185, mmu-mir-7684, mmu-mir-7072, mmu-mir-7659, mmu-mir-8099-1, mmu-mir-5100, mmu-mir-204, mmu-mir-199a-2, mmu-mir-8116, mmu-mir-6394, mmu-mir-7679, mmu-mir-1962, mmu-mir-7005, mmu-mir-214, mmu-mir-125b-2, mmu-mir-340, mmu-mir-24-2, mmu-mir-7014, mmu-mir-1893,
mmu-mir-483, mmu-mir-7688, mmu-mir-3093, mmu-mir-3095, mmu-mir-1191b, mmu-mir-688, mmu-mir-6376, mmu-mir-5101, mmu-mir-1902, mmu-mir-9-1, mmu-mir-5104b, mmu-mir-7023, mmu-mir-425, mmu-mir-6353, mmu-mir-7012, mmu-mir-3097, mmu-mir-7035, mmu-mir-194-2, mmu-mir-6956, mmu-let-7a-2, mmu-mir-5112, mmu-mir-3073b, mmu-mir-7088, mmu-mir-138-2, mmu-mir-1195,
mmu-mir-1291, mmu-mir-135b, mmu-mir-7671, mmu-mir-6918, mmu-mir-6963, mmu-mir-6769b, mmu-mir-2137, mmu-mir-505, mmu-mir-6349, mmu-mir-5136, mmu-mir-3473c, mmu-mir-5623, mmu-mir-12202, mmu-mir-762, mmu-mir-28a, mmu-mir-3960, mmu-mir-7025, mmu-mir-1231, mmu-mir-12180, mmu-mir-5119, mmu-mir-692-3, mmu-mir-7666, mmu-mir-6397, mmu-mir-6915, mmu-mir-6930,
mmu-mir-497a, mmu-mir-7011, mmu-mir-192, mmu-mir-6415, mmu-mir-6416, mmu-mir-874, mmu-mir-1932, mmu-mir-6995, mmu-mir-215, mmu-mir-6386, mmu-mir-5625, mmu-mir-7063, mmu-mir-7085, mmu-mir-12198, mmu-mir-12191, mmu-mir-12195, mmu-mir-200c, mmu-mir-3473b, mmu-mir-7664, mmu-mir-330, mmu-mir-7660, mmu-mir-6546, mmu-mir-12201, mmu-mir-684-2, mmu-mir-6919,
mmu-mir-1941, mmu-mir-12187, mmu-mir-7118, mmu-mir-760, mmu-mir-8115, mmu-mir-9768, mmu-mir-5135, mmu-mir-6925, mmu-mir-7b, mmu-mir-7050, mmu-mir-6896, mmu-mir-194-1, mmu-mir-1942

Level 2: binding at a promoter supported by high-throughput data (310):
mmu-let-7a-1, mmu-let-7b, mmu-let-7c-2, mmu-let-7d, mmu-let-7e, mmu-let-7f-1, mmu-let-7f-2, mmu-let-7g, mmu-mir-101b, mmu-mir-106b, mmu-mir-107, mmu-mir-1192, mmu-mir-1198, mmu-mir-122, mmu-mir-1249, mmu-mir-125a, mmu-mir-126a, mmu-mir-1306, mmu-mir-140, mmu-mir-143, mmu-mir-145a, mmu-mir-146a, mmu-mir-146b, mmu-mir-150, mmu-mir-155,
mmu-mir-15a, mmu-mir-16-1, mmu-mir-1668, mmu-mir-1839, mmu-mir-1843a, mmu-mir-186, mmu-mir-188, mmu-mir-1894, mmu-mir-1903, mmu-mir-1929, mmu-mir-1930, mmu-mir-1931, mmu-mir-1938, mmu-mir-1947, mmu-mir-1950, mmu-mir-1954, mmu-mir-1956, mmu-mir-1958, mmu-mir-1960, mmu-mir-1964, mmu-mir-1966, mmu-mir-1981, mmu-mir-1982, mmu-mir-1983, mmu-mir-199a-1,
mmu-mir-1b, mmu-mir-207, mmu-mir-210, mmu-mir-211, mmu-mir-2139, mmu-mir-219b, mmu-mir-21a, mmu-mir-22, mmu-mir-223, mmu-mir-25, mmu-mir-26a-2, mmu-mir-26b, mmu-mir-290a, mmu-mir-291a, mmu-mir-291b, mmu-mir-292a, mmu-mir-293, mmu-mir-294, mmu-mir-295, mmu-mir-29a, mmu-mir-29b-1, mmu-mir-302a, mmu-mir-302b, mmu-mir-302c, mmu-mir-302d,
mmu-mir-3057, mmu-mir-3060, mmu-mir-3061, mmu-mir-3064, mmu-mir-3066, mmu-mir-3068, mmu-mir-3069, mmu-mir-3076, mmu-mir-3077, mmu-mir-3082, mmu-mir-3084-1, mmu-mir-3084-2, mmu-mir-3091, mmu-mir-3092, mmu-mir-3094, mmu-mir-30a, mmu-mir-30c-1, mmu-mir-30c-2, mmu-mir-30d, mmu-mir-30e, mmu-mir-3101, mmu-mir-3113, mmu-mir-320, mmu-mir-324, mmu-mir-326,
mmu-mir-33, mmu-mir-331, mmu-mir-339, mmu-mir-342, mmu-mir-343, mmu-mir-3473e, mmu-mir-3473f, mmu-mir-3473g, mmu-mir-3535, mmu-mir-3569, mmu-mir-3618, mmu-mir-362, mmu-mir-367, mmu-mir-423, mmu-mir-491, mmu-mir-500, mmu-mir-501, mmu-mir-5098, mmu-mir-5103, mmu-mir-5106, mmu-mir-511, mmu-mir-5116, mmu-mir-5121, mmu-mir-5122, mmu-mir-5123,
mmu-mir-5124a, mmu-mir-5125, mmu-mir-5130, mmu-mir-5132, mmu-mir-5133, mmu-mir-5134, mmu-mir-532, mmu-mir-546, mmu-mir-5615-2, mmu-mir-5616, mmu-mir-5618, mmu-mir-5619, mmu-mir-5622, mmu-mir-5709, mmu-mir-6371, mmu-mir-6391, mmu-mir-6392, mmu-mir-6399, mmu-mir-6400, mmu-mir-6403, mmu-mir-6407, mmu-mir-6418, mmu-mir-6516, mmu-mir-6538, mmu-mir-6541,
mmu-mir-664, mmu-mir-671, mmu-mir-686, mmu-mir-687, mmu-mir-6897, mmu-mir-6898, mmu-mir-6899, mmu-mir-6900, mmu-mir-6903, mmu-mir-6904, mmu-mir-6905, mmu-mir-6907, mmu-mir-6908, mmu-mir-6910, mmu-mir-6911, mmu-mir-6913, mmu-mir-6916, mmu-mir-692-1, mmu-mir-6920, mmu-mir-6921, mmu-mir-6922, mmu-mir-6926, mmu-mir-6928, mmu-mir-6929, mmu-mir-693,
mmu-mir-6931, mmu-mir-6933, mmu-mir-6935, mmu-mir-6946, mmu-mir-6948, mmu-mir-6951, mmu-mir-6952, mmu-mir-6954, mmu-mir-6955, mmu-mir-6958, mmu-mir-6959, mmu-mir-6960, mmu-mir-6961, mmu-mir-6962, mmu-mir-6964, mmu-mir-6965, mmu-mir-6966, mmu-mir-6967-1, mmu-mir-6967-2, mmu-mir-6968, mmu-mir-697, mmu-mir-6970, mmu-mir-6971, mmu-mir-6972, mmu-mir-6975,
mmu-mir-6976, mmu-mir-6977, mmu-mir-6978, mmu-mir-6979, mmu-mir-6980, mmu-mir-6983, mmu-mir-6984, mmu-mir-6986, mmu-mir-6987, mmu-mir-6989, mmu-mir-6990, mmu-mir-6994, mmu-mir-6997, mmu-mir-6998, mmu-mir-6999, mmu-mir-700, mmu-mir-7002, mmu-mir-7009, mmu-mir-701, mmu-mir-7013, mmu-mir-7016, mmu-mir-7019, mmu-mir-7020, mmu-mir-7021, mmu-mir-7022,
mmu-mir-7024, mmu-mir-7026, mmu-mir-7027, mmu-mir-7028, mmu-mir-7030, mmu-mir-7031, mmu-mir-7033, mmu-mir-7034, mmu-mir-7036a, mmu-mir-7036b, mmu-mir-7037, mmu-mir-704, mmu-mir-7042, mmu-mir-7046, mmu-mir-7048, mmu-mir-7052, mmu-mir-7053, mmu-mir-7054, mmu-mir-7058, mmu-mir-7059, mmu-mir-7060, mmu-mir-7061, mmu-mir-7064, mmu-mir-7065, mmu-mir-7068,
mmu-mir-7069, mmu-mir-707, mmu-mir-7075, mmu-mir-7077, mmu-mir-7078, mmu-mir-7079, mmu-mir-7081, mmu-mir-7082, mmu-mir-7089, mmu-mir-709, mmu-mir-7090, mmu-mir-7092, mmu-mir-7115, mmu-mir-7116, mmu-mir-719, mmu-mir-7212, mmu-mir-7213, mmu-mir-7219, mmu-mir-7235, mmu-mir-7237, mmu-mir-7243, mmu-mir-744, mmu-mir-761, mmu-mir-7647, mmu-mir-7649,
mmu-mir-7650, mmu-mir-7651, mmu-mir-7652, mmu-mir-7655, mmu-mir-7661, mmu-mir-7663, mmu-mir-7665, mmu-mir-7667, mmu-mir-7669, mmu-mir-7670, mmu-mir-7672, mmu-mir-7674, mmu-mir-7675, mmu-mir-7676-1, mmu-mir-7676-2, mmu-mir-7682, mmu-mir-7683, mmu-mir-7a-1, mmu-mir-8093, mmu-mir-8094, mmu-mir-8095, mmu-mir-8097, mmu-mir-8098, mmu-mir-8101, mmu-mir-8106,
mmu-mir-8107, mmu-mir-8108, mmu-mir-8112, mmu-mir-8114, mmu-mir-8118, mmu-mir-872, mmu-mir-877, mmu-mir-93, mmu-mir-98, mmu-mir-99b
